Gene set: RAMOS-2G6-4C10
Species: Homo sapiens
Database: Harmonizome dataset COSMIC Cell Line Gene CNV Profiles
Description: disease: Burkitts lymphoma (American) (Cell Line Ontology, CLO_0008740)
Set type: cell line
Association: gene-cell line associations by copy number variation of gene across cell lines
Measurement: copy number variation by microarray

Low copy number (5):
- MIR650 (microRNA 650)
- EEF1DP3 (eukaryotic translation elongation factor 1 delta pseudogene 3)
- GSTTP2 (glutathione S-transferase theta pseudogene 2)
- LOC391322 (D-dopachrome tautomerase-like)
- GSTT1 (glutathione S-transferase theta 1)
